Organism: Mus musculus
Source: miEAA, miRWalk GO mature

microRNAs (11):
mmu-miR-142a-3p, mmu-miR-150-5p, mmu-miR-155-5p, mmu-miR-17-5p, mmu-miR-223-3p, mmu-miR-24-3p, mmu-miR-30e-5p, mmu-miR-31-5p, mmu-miR-324-3p, mmu-miR-425-5p, mmu-miR-758-3p

microRNA set: GO0060445 branching involved in salivary gland morphogenesis
